Regulator (lncRNA or gene): DGCR5 (DiGeorge syndrome critical region gene 5)
Species: Homo sapiens
Database: LncTarD

Positively regulated targets (11):
- CDKN1A (cyclin dependent kinase inhibitor 1A): Urinary bladder cancer, epigenetic regulation, prognosis;cancer progression(-); PMID 30238982
- BIRC5 (baculoviral IAP repeat containing 5): Triple-negative breast cancer, cell proliferation(+);cell metastasis(+); PMID 32521856
- GSK3B (glycogen synthase kinase 3 beta): Hepatocellular carcinoma, cancer progression(-);WNT signaling pathway(-); PMID 30230592
- MYC (MYC proto-oncogene, bHLH transcription factor): Triple-negative breast cancer, cell proliferation(+);cell metastasis(+); PMID 32521856
- MTOR (mechanistic target of rapamycin kinase): Cervical cancer, mTOR signaling pathway(-);cell proliferation(-);apoptosis process(+);cell migration(-);cell invasion(-); PMID 30613967
- KLF14 (KLF transcription factor 14): Hepatocellular carcinoma, ceRNA(miR-346), cancer progression(-); PMID 30216442
- EPHB6 (EPH receptor B6): Non-small cell lung cancer, ceRNA(miR-211-5p), cell growth(-);cell migration(-);cell invasion(-); PMID 31241800
- SMAD7 (SMAD family member 7): Malignant glioma, ceRNA(miR-21), cell migration(-);cell invasion(-); PMID 33085646
- WNT3A (Wnt family member 3A): Triple-negative breast cancer, cell proliferation(+);cell metastasis(+); PMID 32521856
- PTEN (phosphatase and tensin homolog): Malignant glioma, ceRNA(miR-23a), cell proliferation(-);apoptosis process(+); PMID 33085646
- EGFR (epidermal growth factor receptor): Clear cell renal cell carcinoma, interact with protein, cell proliferation(-); PMID 29393141

Negatively regulated targets (3):
- CCND1 (cyclin D1): Hepatocellular carcinoma, cancer progression(-);WNT signaling pathway(-); PMID 30230592
- MIR195 (microRNA 195): Laryngeal carcinoma, sponge, radiosensitivity(-); PMID 30549038
- MIR506 (microRNA 506): Laryngeal carcinoma, sponge, WNT signaling pathway(+);cell stemness(+);radiosensitivity(-); PMID 30980388

Targets reported both ways (1):
- CTNNB1 (catenin beta 1): Hepatocellular carcinoma, cancer progression(-);WNT signaling pathway(-); Triple-negative breast cancer, cell proliferation(+);cell metastasis(+); PMID 30230592, 32521856
